Organism: Bos taurus
Source: Gene Ontology annotations
Aspect: molecular function
Evidence codes: IBA biological aspect of ancestor; IEA electronic annotation; ISS sequence or structural similarity

Genes annotated directly (2):
- RAD51 (RAD51 recombinase): enables, IEA; ISS; IBA
- DMC1 (DNA meiotic recombinase 1): enables, IEA; IBA

GO term: DNA strand exchange activity
Catalysis of the identification and base-pairing of homologous sequences between single-stranded DNA and double-stranded DNA.
Identifier: GO:0000150
Synonyms: recombinase activity
Parent terms: is a catalytic activity, acting on DNA
